GO term: 3-hydroxyphenylpropionic acid transmembrane transport
Species: Escherichia coli K-12
Database: Gene Ontology annotations
Description: The directed movement of 3-hydroxyphenylpropionic acid across a lipid bilayer, from one side of a membrane to the other.
Identifier: GO:0042920
Synonyms: 3-(3-hydroxyphenyl)propionic acid transport; m-hydroxyphenylpropionic acid transport
Parent terms: is a monocarboxylic acid transport; is a organic hydroxy compound transport
Aspect: biological process
Evidence codes: EXP inferred from experiment; IBA biological aspect of ancestor

Genes annotated directly (1):
- mhpT (3-hydroxyphenylpropionate/3-hydroxycinnamate:H(+) symporter): acts upstream of or within, EXP PMID:9098055 | involved in, IBA
